Gene set: 3,4-Methylenedioxyamphetamine
Species: Homo sapiens
Database: Harmonizome dataset CTD Gene-Chemical Interactions
Link: http://ctdbase.org/detail.go?type=chem&acc=D015104
Set type: chemical
Association: gene-chemical associations by manual literature curation
Measurement: association by literature curation

Genes (8):
ABCB1 CYP2D6 GABBR2 GABRA1 GABRB2 GABRG2 PTGS1 PTGS2
